# V(D)J recombination

Organism: Xenopus laevis
Source: Gene Ontology annotations
Aspect: biological process
Evidence codes: IEA electronic annotation; ISS sequence or structural similarity

The process in which immune receptor V, D, and J, or V and J gene segments, depending on the specific receptor, are recombined within a single locus utilizing the conserved heptamer and nonomer recombination signal sequences (RSS).

Genes annotated directly (3):
- rag2.S (recombination activating gene 2 S homeolog): acts upstream of or within, ISS
- rag1.S (recombination activating gene 1 S homeolog): acts upstream of or within, IEA; ISS
- rag1.L (recombination activating gene 1 L homeolog): acts upstream of or within, IEA

Identifier: GO:0033151
Synonyms: V(D)J joining; V-D-J joining; V-D-J recombination; V-J joining; V-J recombination
Parent terms: is a somatic diversification of immune receptors via germline recombination within a single locus
